GO term: cAMP-dependent protein kinase complex
Species: Aspergillus nidulans FGSC A4
Database: Gene Ontology annotations
Description: An enzyme complex, composed of regulatory and catalytic subunits, that catalyzes protein phosphorylation. Inactive forms of the enzyme have two regulatory chains and two catalytic chains; activation by cAMP produces two active catalytic monomers and a regulatory dimer.
Identifier: GO:0005952
Synonyms: 3',5' cAMP-dependent protein kinase complex; 3',5'-cAMP-dependent protein kinase complex; adenosine 3',5'-cyclophosphate-dependent protein kinase complex; cyclic AMP-dependent protein kinase complex
Parent terms: is a intracellular protein-containing complex; is a serine/threonine protein kinase complex
Aspect: cellular component
Evidence codes: IBA biological aspect of ancestor; IEA electronic annotation

Genes annotated directly (3):
- ANIA_04717 (cAMP-dependent protein kinase catalytic subunit pkaB): part of, IBA
- pkaA: part of, IBA; IEA
- pkaR: part of, IBA; IEA
